Syntrophins (SYN)
Drosophila melanogaster, FlyBase gene groups

Identifier: FBgg0000479

Members (2):
- Syn2 (Syntrophin-like 2)
- Syn1 (Syntrophin-like 1)
